RNA polymerase I complex (GO:0005736)
Mus musculus, miEAA, GO Annotations indirect mature

microRNAs (34):
mmu-miR-10a-5p, mmu-miR-10b-5p, mmu-miR-1199-5p, mmu-miR-129-1-3p, mmu-miR-129-2-3p, mmu-miR-129-5p, mmu-miR-1896, mmu-miR-1954, mmu-miR-2136, mmu-miR-24-3p, mmu-miR-298-5p, mmu-miR-3064-5p, mmu-miR-3066-5p, mmu-miR-3085-3p, mmu-miR-339-5p, mmu-miR-3473d, mmu-miR-350-3p, mmu-miR-363-5p, mmu-miR-378a-3p, mmu-miR-431-5p, mmu-miR-434-3p, mmu-miR-452-3p, mmu-miR-453, mmu-miR-5106, mmu-miR-5135,
mmu-miR-546, mmu-miR-669e-5p, mmu-miR-674-5p, mmu-miR-694, mmu-miR-706, mmu-miR-709, mmu-miR-7a-5p, mmu-miR-7b-5p, mmu-miR-876-5p
